Generalized Myotonia of Thomsen
Homo sapiens, DisGeNET, all sources

UMLS: C2936781
Class: Disease or Syndrome

Score 0.3 or more (2):
- CLCN1 (chloride voltage-gated channel 1)
- SCN4A (sodium voltage-gated channel alpha subunit 4)

Score below 0.1, mostly text-mined (14):
- CIC (capicua transcriptional repressor)
- CFTR (CF transmembrane conductance regulator)
- CLC (Charcot-Leyden crystal galectin)
- NQO1 (NAD(P)H quinone dehydrogenase 1)
- DMPK (DM1 protein kinase)
- MSTN (myostatin)
- NFE2L2 (NFE2 like bZIP transcription factor 2)
- SLC2A1 (solute carrier family 2 member 1)
- TRB (T cell receptor beta locus)
- TRBV20OR9-2 (T cell receptor beta variable 20/OR9-2 (non-functional))
- TRBV16 (T cell receptor beta variable 16)
- TRBV7-9 (T cell receptor beta variable 7-9)
- TRBC1 (T cell receptor beta constant 1)
- PRRT2 (proline rich transmembrane protein 2)
